aflatoxin
Homo sapiens, Harmonizome dataset GeneRIF Biological Term Annotations

Any of a group of related and highly toxic secondary metabolites (mycotoxins) whose main structural feature is a fused coumarin-bis(dihydrofuran) ring system and which are produced by strains of the moulds Aspergillus flavus or A. parasiticus, together with further metabolites of these mycotoxins (Chemical Entities of Biological Interest Ontology, CHEBI_22271)

Set type: biological term
Association: gene-biological term associations from literature-supported statements describing functions of genes
Measurement: association by literature curation

Genes (14):
AKR7A2, CTNNB1, CYP19A1, CYP1A2, CYP2A13, CYP2E1, CYP2W1, CYP3A4, EPHX1, GNMT, GSTM1, GSTT1, TP53, XRCC4
